response to osmotic stress (GO:0006970)
Drosophila melanogaster, FlyEnrichr library GO Biological Process GeneRIF Predicted zscore

Set type: genes predicted for the term from their co-expression with genes already linked to it

Genes (70):
- Ncc69 (sodium chloride cotransporter 69)
- tn (thin)
- GluRIIA (Glutamate receptor IIA)
- Sesn (Sestrin)
- Mhcl (Myosin heavy chain-like)
- Idh (Isocitrate dehydrogenase)
- Acsl (Acyl-CoA synthetase long-chain)
- Nep4 (Neprilysin 4)
- mino (minotaur)
- Strn-Mlck (Stretchin-Mlck)
- rhea (rhea)
- Marf (Mitochondrial assembly regulatory factor)
- Mlp84B (Muscle LIM protein at 84B)
- Tango1 (Transport and Golgi organization 1)
- toc (toucan)
- anchor (anchor)
- if (inflated)
- Eno (Enolase)
- speck (speck)
- PGRP-LC (Peptidoglycan recognition protein LC)
- CLIP-190 (Cytoplasmic linker protein 190)
- Alas (Aminolevulinate synthase)
- beta-Spec (beta Spectrin)
- tsl (torso-like)
- Adh (Alcohol dehydrogenase)
- Dif (Dorsal-related immunity factor)
- Actn (alpha actinin)
- Rim2 (Replication in mitochondria 2)
- D2hgdh (D-2-hydroxyglutaric acid dehydrogenase)
- Pkn (Protein kinase N)
- sals (sarcomere length short)
- Mbs (Myosin binding subunit)
- up (upheld)
- Zasp52 (Z band alternatively spliced PDZ-motif protein 52)
- jar (jaguar)
- Tg (Transglutaminase)
- CrzR (Corazonin receptor)
- par-1 (par-1)
- Plp (Pericentrin-like protein)
- mxt (mextli)
- wupA (wings up A)
- Men (Malic enzyme)
- sls (sallimus)
- nec (necrotic)
- Mical (Molecule interacting with CasL)
- Aldh (Aldehyde dehydrogenase)
- Lpin (Lipin)
- HDAC6 (Histone deacetylase 6)
- eas (easily shocked)
- Zasp66 (Z band alternatively spliced PDZ-motif protein 66)
- sws (swiss cheese)
- ACC (Acetyl-CoA carboxylase)
- Wdr62 (WD repeat domain 62)
- PKD (Protein Kinase D)
- scrib (scribble)
- Desat1 (Desaturase 1)
- Kank (kank)
- wit (wishful thinking)
- foxo (forkhead box, sub-group O)
- Lk6 (Lk6 kinase)
- Dad (Daughters against dpp)
- modSP (modular serine protease)
- Itpr (Inositol 1,4,5,-trisphosphate receptor)
- shot (short stop)
- Gpdh1 (Glycerol-3-phosphate dehydrogenase 1)
- mAcon1 (Mitochondrial aconitase 1)
- Dys (Dystrophin)
- LpR1 (Lipophorin receptor 1)
- wdp (windpipe)
- Amph (Amphiphysin)
